MLKL (mixed lineage kinase domain like pseudokinase)
Homo sapiens, KEA3, PhosphoNetworks.rawKSI library

Content: substrates found on protein microarrays (PhosphoNetworks)

Substrates (42):
- OTUD7B (OTU deubiquitinase 7B)
- FOXN3 (forkhead box N3)
- ZYX (zyxin)
- ANKRD1 (ankyrin repeat domain 1)
- MYRF (myelin regulatory factor)
- SOX10 (SRY-box transcription factor 10)
- RPA2 (replication protein A2)
- EXOSC7 (exosome component 7)
- ZNF397 (zinc finger protein 397)
- RPS6KA2 (ribosomal protein S6 kinase A2)
- XPA (XPA, DNA damage recognition and repair factor)
- CNOT10 (CCR4-NOT transcription complex subunit 10)
- PDS5A (PDS5 cohesin associated factor A)
- PGM1 (phosphoglucomutase 1)
- HLCS (holocarboxylase synthetase)
- CAMKK1 (calcium/calmodulin dependent protein kinase kinase 1)
- SRSF4 (serine and arginine rich splicing factor 4)
- CRY1 (cryptochrome circadian regulator 1)
- NOC2L (NOC2 like nucleolar associated transcriptional repressor)
- MDFI (MyoD family inhibitor)
- ACAP2 (ArfGAP with coiled-coil, ankyrin repeat and PH domains 2)
- ZCCHC8 (zinc finger CCHC-type containing 8)
- RAG2 (recombination activating 2)
- CD99L2 (CD99 molecule like 2)
- MLX (MAX dimerization protein MLX)
- MAGEA12 (MAGE family member A12)
- PINX1 (PIN2 (TERF1) interacting telomerase inhibitor 1)
- HIRIP3 (HIRA interacting protein 3)
- CSRP3 (cysteine and glycine rich protein 3)
- DAB2 (DAB adaptor protein 2)
- NUP133 (nucleoporin 133)
- ZHX1 (zinc fingers and homeoboxes 1)
- FGR (FGR proto-oncogene, Src family tyrosine kinase)
- EIF4B (eukaryotic translation initiation factor 4B)
- NOL7 (nucleolar protein 7)
- EIF2AK2 (eukaryotic translation initiation factor 2 alpha kinase 2)
- ZSCAN20 (zinc finger and SCAN domain containing 20)
- GPBP1L1 (GC-rich promoter binding protein 1 like 1)
- TOX (thymocyte selection associated high mobility group box)
- ARHGAP20 (Rho GTPase activating protein 20)
- MTA1 (metastasis associated 1)
- MBNL3 (muscleblind like splicing regulator 3)
